Organism: Mus musculus
Source: miEAA, miRWalk GO mature

microRNAs (18):
mmu-miR-125b-5p, mmu-miR-134-5p, mmu-miR-146a-5p, mmu-miR-150-5p, mmu-miR-16-5p, mmu-miR-17-5p, mmu-miR-200a-3p, mmu-miR-20b-5p, mmu-miR-324-3p, mmu-miR-324-5p, mmu-miR-326-3p, mmu-miR-340-5p, mmu-miR-34a-5p, mmu-miR-425-5p, mmu-miR-466h-5p, mmu-miR-758-3p, mmu-miR-9-5p, mmu-miR-93-5p

microRNA set: GO0002052 positive regulation of neuroblast proliferation
